Organism: Caenorhabditis elegans
Source: WormBase phenotype annotations

Genes whose perturbation gives this phenotype (18):
- unc-7 (Innexin;Innexin unc-7): (allele) WBPaper00000214
- mor-2: (allele) WBPaper00000214
- gcy-14 (Receptor-type guanylate cyclase gcy-14): (allele) WBPaper00033467
- C32C4.16 (uncharacterized protein): (allele) WBPaper00033467
- mdss-1 (Recep_L_domain domain-containing protein): (allele) WBPaper00033467
- F26D11.17 (ncRNA): (allele) WBPaper00042411
- lsy-6 (ncRNA): (allele) WBPaper00033467
- daf-6 (SSD domain-containing protein): (allele) WBPaper00000503
- che-7 (Innexin): (allele) WBPaper00000214; (allele) WBPaper00042411
- mec-2 (Band 7 domain-containing protein;Mechanosensory protein 2): (allele) WBPaper00000214
- mec-1 (BPTI/Kunitz inhibitor domain-containing protein;CRE-MEC-1 protein;Papilin): (allele) WBPaper00000214
- che-2 (WD_REPEATS_REGION domain-containing protein): (allele) WBPaper00000214
- che-3 (Cytoplasmic dynein 2 heavy chain 1): (allele) WBPaper00000214; (allele) WBPaper00000503
- vab-3 (Paired box protein 6 homolog): (allele) WBPaper00000214
- mor-1: (allele) WBPaper00000214
- daf-10 (Intraflagellar transport protein 122 homolog): (allele) WBPaper00000503
- che-1 (C2H2-type domain-containing protein;Transcription factor che-1): (allele) WBPaper00000214; (allele) WBPaper00042411
- che-6 (Cyclic nucleotide-binding domain-containing protein): (allele) WBPaper00000214; (allele) WBPaper00042411

Phenotype: sodium chemotaxis defective
Failure to execute the characteristic response to sodium as defined by control animals. In C. elegans, sodium is typically an attractant.
Identifier: WBPhenotype:0000247
Parent terms: is a cation positive chemotaxis defective
